# negative regulation of catabolic process

Organism: Homo sapiens
Source: Harmonizome dataset GO Biological Process Annotations 2025
Set type: biological process
Association: gene-biological process associations from curated gene annotations
Measurement: association by literature curation

Any process that stops, prevents, or reduces the frequency, rate or extent of the chemical reactions and pathways resulting in the breakdown of substances. (Gene Ontology, GO_0009895)

Genes (121):
ADGRB1, ADRA2A, AGAP2, AKT1, ALK, APOA2, APOC1, APOC3, ATRAID, AZIN1, AZIN2, BCL2, BCL2L1, BMF, BSCL2, CDK5RAP3, CDKN2A, CIDEA, CIDEC, CPTP, CST3, CYP51A1, DAB2IP, DAPL1, DLC1,
DNPEP, EGFR, EIF4E, EIF4G1, EIF4G2, EIF4G3, ENDOU, EP300, ERFE, FLNA, FMN2, FOXK1, FOXK2, GOLGA2, GSK3A, HCAR2, HFE, HIPK2, HMGCR, IL10, IL10RA, IL1B, INS, IRAK3, KDM4A,
KIF25, KLHL22, LEP, LEPROT, MAD2L1, MAD2L2, MAGEA3, MAGEA6, MCL1, MDM4, MLST8, MTMR2, MTMR9, MTOR, NELL1, NQO1, NRDE2, NUPR1, PDCL3, PDE3B, PDZD2, PHB1, PHF20L1, PML, PPP1R3B,
PRICKLE1, PRKAA1, PRKCG, PTPN22, QRICH2, RASIP1, RGPD1, RIC1, RPL11, RPL23, RPL5, RPS7, RPTOR, RRAGA, RRAGB, RRAGC, RRAGD, RUBCN, SERPINB12, SF3B3, SGTA, SIRT2, SLTM, SNX12, SNX3,
SOS1, STAT3, STK38L, TAB2, TAB3, TAF1, TBC1D14, TLK2, TNF, TREM2, TRIM27, TRIM39, TRIM40, USP14, USP5, VHL, WASHC1, WDR6, WNK1, ZDHHC7, ZKSCAN3

Link: http://amigo.geneontology.org/amigo/term/GO:0009895
